familial febrile seizures 2
Homo sapiens, Alliance of Genome Resources disease annotations

A familial febrile seizures that has material basis in variation in a region on chromosome 19p13.3.

Identifier: DOID:0111310
Synonyms: familial febrile convulsions 2; FEB2; HCN2-RELATED CONDITION; HCN2 RELATED DISORDER
Parent terms: is a familial febrile seizures
Evidence codes: IAGP association of genotype and phenotype

Associated genes (1):
- HCN2 (hyperpolarization activated cyclic nucleotide gated potassium and sodium channel 2): implicated, IAGP
